Transcription factor: ZNF74 (zinc finger protein 74)
Species: Homo sapiens
Database: ChEA3 tissue library, endocrine glands
Content: genes co-expressed with the factor in samples of this tissue

Co-expressed genes (300):
FAM153CP, RP11-346I3.2, TRIM73, NICN1, TVP23A, PCDHB13, CRTAM, BRF2, LRRC74BNL, ASZ1, CD33, AC004158.1, ZNF790, TUBD1, RP11-722G7.1, RP1-217P22.2, NDUFA2, UQCRFS1P1, PCDH11Y, ATCAY, PLA2G4D, TAMM41, AGXT, TMEM52, PCBD2,
EXD1, FBXO48, ELP4, DNAH9, ZNF326, AMER3, MND1, GPR26, PCDHA5, SLCO1A2, RADIL, RAD9B, UQCRFS1, KRT15, DZANK1, SMIM11B, ANKRD16, FAM110D, SNRPD3, PRAM1, NIM1K, FADS6, CEP126, UQCC3, AC006335.11,
C2orf80, AKR1D1, PEX11B, ACTR3B, CCDC150, TMEM150B, CLNK, PCDHA9, TMEM145, RPSAP17, RHNO1, CDT1, AC068044.1, TRIM6, RINL, NKAP, RNF222, FAM234A, RP11-378G13.2, RBM10, SPAG16, RNFT1, GLI4, CD28, TBXA2R,
RP11-597D13.7, CRACR2A, LLNLF-187D8.1, OR51E2, ZNF320, GSDMC, RP11-669B18.1, ZNF69, PTCD2, TRIM31, CTD-2568A17.1, AC243587.1, HMGN2P5, SPIN4, IFI27, LGSN, CHP1, SETD6, NDUFS8, DNAJC17, BRDT, FAAP24, CCDC74BP1, DSTNP2, NDUFS3,
AC008264.4, MATK, RP11-44F14.1, RP11-542C16.2, EIF2S2P4, LRRD1, MISO1, SLC17A8, WFDC1, RPL5P6, UQCRC1, MAMSTR, CHCHD6, NDUFS2, SLC7A13, RP11-864G5.1, CSPG4P12, MSI1, LGALS9C, STRC, SEPTIN14, RPL37P2, RP11-331G2.6, FBXO16, SCTR,
RP11-104D3.2, ACTR6, BANP, CHEK1, FAM221B, ADCY2, CLEC3A, PACRG, SPSB4, TCF21, MPI, ONECUT1, AC009299.4, BLOC1S4, MCOLN2, CMC2, ZNF548, AC090804.1, RP11-58K22.2, CHRDL2, PECR, BSCL2, YBEY, ARL10, DHTKD1,
USP29, GPX1P2, SCRG1, IFI35, RNF208, CD6, RFTN2, DEPDC5, ARL5C, DCDC1, GPT2, CSTL1, SLC36A2, SPATA2P1, NAP1L6P, CTD-2369P2.10, LGMNP1, CDNF, ALDH16A1, TIMD4, CYP2B6, PSKH1, APOH, RBMXP2, CCDC137,
RFC2, C3orf62, LIN28A, RP11-486A14.1, NUDT15, RP11-231P20.2, RP11-75L1.2, TZMP1, RP11-509M23.1, ARSG, MIGA2, SPMIP5, BHMT2, HNRNPUP1, RP11-718B12.1, ZKSCAN3, NME3, RPL5P8, SUMO2P3, LRRC74B, OR1N2, RP11-428O23.1, RPS11P1, CH17-8C20.4, CFAP418,
PNLIPP1, RPSAP36, SPAG11B, BNIP3P1, CCDC34, RPL21P28, AC011380.8, WDR12, GLYAT, RP11-87C12.2, ZNF716, MED18, GIPR, AC092610.12, RP11-157L3.11, FOXD2, NIPAL2, IGDCC3, VHL, RP11-104C4.6, PTPN5, HSH2D, DFFB, KCTD21, HDHD3,
RP1-296G17.3, NDUFB2, RP11-570P14.1, CAMTA1, SNRPB2, MASP2, SPIB, GHITM, FAU, CTRL, TST, PITPNB, CATSPERG, CTD-2290C23.1, RPS2P52, TUBB7P, AC011530.4, CLUL1, EEF1A1P42, CTD-2331H12.8, RPL21P131, TPSB2, PTTG2, NCOA5, LIMD2,
NLRP12, RP11-555K12.2, DTNBP1, RP11-972K6.1, CHCHD2P9, HOXA7, GPR141, PMS2P5, THNSL1, RP11-820K3.2, RP11-79P5.3, SAMD5, REX1BD, CFAP263, SEM1, MPST, CRYBB2, FUT2, ZNF665, RP11-272G22.2, TUBBP10, MTCO2P15, CTD-2547L16.3, BMS1P17, CAVIN3,
GGNBP2, TCEANC2, MTIF2, RP11-277B15.1, RP11-409K15.1, CTB-159G17.3, MTCO3P21, FAM9C, CORIN, NYAP2, TMEM170A, PARVB, RGPD4, CCDC28B, SNRPD1, GTSE1, SFR1, RAPSN, AGMAT, HMGN2P27, SH2D1B, RP11-211N8.3, C11orf24, CDC20P1, TRMT61B
